# blepharocheilodontic syndrome 2

Organism: Rattus norvegicus
Source: Rat Genome Database disease ontology annotations
Evidence codes: ISO sequence orthology

A blepharocheilodontic syndrome that has material basis in heterozygous mutation in the CTNND1 gene on chromosome 11q12.

Genes annotated directly (1):
- Ctnnd1 (catenin delta 1): ISO from OMIM

Identifier: DOID:0080346
Synonyms: BCDS2; CTNND1-related condition
Parent terms: is a blepharocheilodontic syndrome
